Set: PMC9842679-41421 2022 490 MOESM6 ESM.xlsx-Pericyte Down-Gene
Species: Homo sapiens
Database: Enrichr library Rummagene signatures
Study: PMC9842679
Set type: gene sets mined from supplementary tables of open-access papers
Resource: https://rummagene.com/

Labelled down (182):
ABLIM1, ACOT11, ADAMTS5, ADPRHL1, ALPK2, AOX1, APBB1IP, AQP7, AQP7B, AQP7P3, ARRDC2, B4GALNT3, BCL6, C6, C7, CACNA1H, CASZ1, CCBE1, CCDC122, CD300LF, CDC42EP4, CDK18, CEBPD, CHRM2, CHST7,
CLSTN3, CORIN, CPM, CSF3R, CSGALNACT1, CTNND2, CYP4B1, DAPK1, DENND3, DGKG, DHRS3, DPF3, EEF2K, EGLN3, EMX2, EPN3, ERBB4, ESRRG, EYA2, F13A1, FAM107A, FAM240A, FBXO40, FCGR2A, FCGR2B,
FCGR2C, FGF12, FGF18, FGFR4, FHL2, FKBP5, FMN1, FMO1, FOSL2, FYB2, GALNT17, GBX1, GCNT1, GCNT2, GGT5, GLDN, GMPR, GPATCH4, GPSM1, GPT, GRXCR2, HACD1, HHATL, HIF3A, HMOX2,
HP, HPR, HS3ST2, HS6ST3, HSPG2, IGF2BP2, IKZF1, IL18R1, IL6R, ITPKC, JUP, KCNIP2, KCNN2, KIF17, KIFC2, KLHL25, KLHL31, KY, KYAT1, LDB3, LGI4, LIME1, LRRC2, MAP3K6, MARCHF11,
MARCO, MGAT4C, MGST1, MLIP, MPP3, MRC1, MRPL23, MS4A4A, MS4A4E, MTSS1, MUSK, MYBPC3, MYH7B, MYLK3, MYO5C, MYOM3, NCAM1, NEGR1, NFKBIA, NNMT, PARVB, PDGFD, PHACTR1, PHYHD1, PLCXD3,
PLEKHA6, PLEKHA7, PLIN5, PLPP3, PLPP7, PNMT, POU2AF3, POU2F2, PRDM16, PRSS36, PTH1R, PWWP3B, QTRT1, RAMP1, RAPGEF3, RBFOX1, RBM47, RGL3, RGMA, RPL3L, RRAD, RTL9, SAMHD1, SCN5A, SGCD,
SH3BP2, SH3TC1, SLC1A3, SLC25A18, SLC31A2, SLC39A11, SLC5A1, SLCO2B1, SMYD1, SNX10, SPDYA, SPHKAP, SRL, STAB1, STOX1, SYTL4, TBX5, TBXAS1, TC2N, TENM2, TMEM178B, TNNT2, TRIM54, TRIM63, TRNP1,
TRPM2, TUB, UBXN11, UNC13D, UNC45B, WNK2, ZBTB16
